# homeostatic process

Organism: Homo sapiens
Source: Gene Ontology annotations
Aspect: biological process
Further genes annotated only to more specific terms: 1293
Evidence codes: IEA electronic annotation; ISS sequence or structural similarity; NAS non-traceable author statement

Any biological process involved in the maintenance of an internal steady state. Homeostasis allows cells and organisms to maintain stable internal conditions despite varying external conditions.

Genes annotated directly (6):
- IL31RA (interleukin 31 receptor A): involved in, NAS PMID:11877449
- NR5A2 (nuclear receptor subfamily 5 group A member 2): involved in, NAS PMID:16289203
- RHCG (Rh family C glycoprotein): involved in, NAS PMID:10852913
- ANG (angiogenin): involved in, NAS PMID:15166501
- PKHD1 (PKHD1 ciliary IPT domain containing fibrocystin/polyductin): involved in, NAS PMID:11919560
- WNT7B (Wnt family member 7B): involved in, ISS

Genes annotated directly: involved in, IEA (6):
DRD2, WNK2, APPL2, ATP6V1A, WNK4, WNK1

Identifier: GO:0042592
Synonyms: homeostasis
Parent terms: is a biological_process
Child terms with annotated genes: cellular homeostasis (663); multicellular organismal-level homeostasis (468); chemical homeostasis (883)
